# GOMF_DNA_RNA_HELICASE_ACTIVITY

Organism: Mus musculus
Source: MSigDB 2026.2.Mm, GO molecular function

DNA/RNA helicase activity

Members (7):
Ddx1 Dhx9 G3bp1 Pif1 Rad54l2 Setx Upf1

Exact source: GO:0033677
